Organism: Mus musculus
Source: miEAA, GO Annotations indirect mature

microRNAs (2):
- mmu-let-7b-5p
- mmu-miR-15a-5p

microRNA set: endoribonuclease activity, cleaving miRNA-paired mRNA (GO:0090624)
